Organism: Rattus norvegicus
Source: PANTHER Pathway, Enrichment Map gene sets
Note: members projected from human orthologs

Genes (2):
- Lgsn (lengsin, lens protein with glutamine synthetase domain)
- Glud1 (glutamate dehydrogenase 1)

Pathway: Glutamine glutamate conversion
Identifier: P02745
